Organism: Homo sapiens
Source: Probes & Drugs

Targets (4):
- RORC (RAR related orphan receptor C): biochemical pActivity 4.75
- FTL (ferritin light chain): biochemical pActivity 4.6
- GPR55 (G protein-coupled receptor 55): biochemical pActivity 5.8
- AMPC: biochemical pActivity 6.5

Compound: PD229330
